MYO7A (Homo sapiens): relations recorded in curated interaction databases

MYO7A interacts with ACTA1 (HPRD) [PMID 12466270]; ADAM10 (IntAct) [PMID 25036101]; CALM1 (BioGRID/HPRD) [PMID 11171103]; CALM2 (BioGRID/HPRD) [PMID 11171103]; CALM3 (BioGRID/HPRD) [PMID 11171103]; CDH1 (BioGRID/HPRD) [PMID 11080149]; CDH23 (HPRD) [PMID 12485990]; CTNNA1 (BioGRID/HPRD) [PMID 11080149]; CTNNB1 (BioGRID/HPRD) [PMID 11080149]; CUL9 (BioGRID) [PMID 31343991]; EZH2 (BioGRID) [PMID 36517590]; KEAP1 (BioGRID/HPRD) [PMID 11921171]; KHDRBS1 (BioGRID) [PMID 22745667]; LANCL1 (IntAct/BioGRID) [PMID 26186194, 28514442, 33961781]; LINC00839 (BioGRID) [PMID 30631154]; MAP2 (BioGRID/HPRD) [PMID 11171103]; MGMT (BioGRID) [PMID 16226712]; MKRN2 (BioGRID) [PMID 32460013]; MYRIP (BIND/HPRD) [PMID 11964381, 12485990]; NEK4 (IntAct/BioGRID) [PMID 25798074]; NR3C1 (BioGRID) [PMID 31182584]; PRKAR1A (BioGRID/HPRD) [PMID 10889203]; PRKN (BioGRID) [PMID 35256949]; RIPOR1 (IntAct/BioGRID) [PMID 27173435]; RNF123 (BioGRID) [PMID 29676528].
MYO7A interacts with RPE65 (IntAct) [PMID 21493626]; STK38L (IntAct) [PMID 30108113]; TOP3B (BioGRID) [PMID 35748872]; TPRN (IntAct) [PMID 15590698]; USH1C (BioGRID/HPRD) [PMID 12485990]; VEZT (BioGRID/HPRD) [PMID 11080149]; WHRN (HPRD) [PMID 15590698].
MYO7A is in a complex with PDZD7 (CORUM) [PMID 27525485].